Gene list: PMC7327976-mmc12.xlsx-gene List Of classification-ROS-related SGs ROS1
Species: Homo sapiens
Database: Enrichr library Rummagene kinases
Study: PMC7327976
Set type: gene sets mined from supplementary tables of open-access papers
Resource: https://rummagene.com/

Genes (153):
ADGRG1, AGER, ANGPT4, ANGPTL2, ANKDD1A, ANTXR1, APOA4, ART5, ASGR1, BST1, C1QL3, CCL20, CD6, CDCP1, CEACAM1, CEACAM5, CEACAM6, CEACAM7, CES5A, CFC1, CFC1B, CGREF1, CHST4, CHST7, CLCF1,
COL19A1, COL26A1, COL4A3, COL4A4, COL7A1, COL8A1, CPB2, CREG1, CRIM1, CRISPLD1, CTSE, CTSG, CTSW, CXCL11, DAND5, DKK2, EDN1, EFEMP1, EHF, EMCN, ENDOD1, ERP27, ESM1, ESRP1, F10,
F3, F5, FGF18, FGF4, FGF5, FHOD3, FLT1, FST, FSTL3, FSTL5, GABBR1, GALC, GKN2, GM2A, HAMP, HBEGF, HHIP, HRG, HS3ST1, IGFBP2, IL11, ILDR1, INHBA, INHBB, ITIH5,
LAD1, LAMA5, LAMB3, LAMC2, LAT, LEFTY1, LIPA, LIPF, LOXL4, LRP8, LTBP3, LVRN, LY6H, LYG2, LYPD6, LYZL6, MAP3K9, MCF2L, MMP24, MMP9, MMRN2, MSLN, NFE2L3, NGEF, NPC2,
NPTX1, NRG1, NXPH1, OLFM2, OLFM4, OOSP2, PCYOX1, PDGFB, PGF, PMEPA1, PROS1, PRSS22, PSG1, PSG3, PSG4, PSG6, PSG7, PSG8, PSG9, PTGDS, PTPRF, PVR, RARRES1, RGCC, SCGB1A1,
SEMA3B, SFN, SFTPD, SLURP1, SNCA, SPINT1, SPP1, SUSD4, TAFA5, TENT5B, TGFB2, TINAG, TINAGL1, TLL1, TMEM108, TREML4, TUFT1, TULP1, UMOD, UTY, VGF, VWF, WNT10A, WNT10B, WNT11,
WNT7A, WNT7B, WNT9A
